# PD227625

Organism: Homo sapiens
Source: Probes & Drugs

Targets (8):
- ALDH1A1 (aldehyde dehydrogenase 1 family member A1): biochemical pActivity 5.05
- HPGD (15-hydroxyprostaglandin dehydrogenase): biochemical pActivity 4.55
- HSD17B10 (hydroxysteroid 17-beta dehydrogenase 10): biochemical pActivity 4.7
- KDM4E (lysine demethylase 4E): biochemical pActivity 4.45
- POLB (DNA polymerase beta): biochemical pActivity 4.85
- SMN1 (survival of motor neuron 1, telomeric): biochemical pActivity 8.49
- TDP1 (tyrosyl-DNA phosphodiesterase 1): biochemical pActivity 4.8
- TSHR (thyroid stimulating hormone receptor): biochemical pActivity 4.4
